CYP1B1 (Homo sapiens): relations recorded in MSigDB transcription factor motif sets

CYP1B1 has its expression controlled by AHR [PMID 14729655, 16984957, 19497421, 19536146, 20171976, 20619336 and 21 more]; LEF1; TCF3.